# LINC02600

Organism: Homo sapiens
Source: Enrichr library lncHUB lncRNA Co-Expression
Set type: genes whose expression correlates most with the named gene across public RNA-seq samples
Resource: https://amp.pharm.mssm.edu/lnchub/

Genes (100):
AAAS, ADGRG2, ADRA2C, ASPSCR1, BCAM, C2CD4C, CCDC102A, CCDC157, CCDC8, CDKN1C, CIC, CNOT3, CRIP2, CTXN1, DBN1, DCP1B, DIPK1B, DNMT3A, DOK7, DYRK1B, EHMT2, EMID1, EMX2, ERF, FAM171A2,
FAM193A, FAM90A1, FGFRL1, FIZ1, FOXL2, FUZ, GDF7, HOXD3, HOXD4, HOXD9, HUNK, IER5L, IFT172, IRF2BPL, ISYNA1, KCNK15, KLHL14, LIM2, MAP1S, MATN1, MED25, MEIS1, NFATC4, NPR1, NXNL2,
OBSL1, OSR2, PELP1, POLR2I, PTOV1, RAB40A, RAI2, RBM38, RFX1, RNF150, SAMD11, SETD1A, SIX5, SOX12, SOX17, SSBP4, STK36, TEAD2, TGIF2, THAP8, TLE1, TNNI3, TRIM28, TSC2, TTC28,
UTF1, VPS37D, WDR54, WNT6, WT1, WTIP, XAB2, ZBTB45, ZBTB46, ZFP92, ZMYM3, ZNF205, ZNF358, ZNF414, ZNF467, ZNF48, ZNF496, ZNF503, ZNF574, ZNF579, ZNF580, ZNF581, ZNF618, ZNF625, ZNF628
